Organism: Homo sapiens
Source: Rat Genome Database disease ontology annotations
Evidence codes: EXP inferred from experiment; IAGP association of genotype and phenotype

Genes annotated directly (9):
- FERMT1 (FERM domain containing kindlin 1): IAGP PMID:12668616
- EXT1 (exostosin glycosyltransferase 1): IAGP from ClinVar PMID:10713884
- NOS3 (nitric oxide synthase 3): susceptibility, IAGP PMID:18027873
- ENG (endoglin): IAGP from ClinVar PMID:15879500
- LAMA2 (laminin subunit alpha 2): IAGP from ClinVar PMID:16199547
- FAS (Fas cell surface death receptor): IAGP from ClinVar PMID:25741868
- ATM (ATM serine/threonine kinase): IAGP from ClinVar PMID:10330348; IAGP from ClinVar PMID:23807571
- HRH1 (histamine receptor H1): EXP from CTD PMID:32061592
- ACVRL1 (activin A receptor like type 1): IAGP from ClinVar PMID:12700602

Further genes annotated to more specific terms (130):
- H19 (H19 imprinted maternally expressed transcript)
- FBLN2 (fibulin 2)
- BMP7 (bone morphogenetic protein 7)
- SOX18 (SRY-box transcription factor 18)
- MIR200A (microRNA 200a)
- BMPR1A (bone morphogenetic protein receptor type 1A)
- CIAO3 (cytosolic iron-sulfur assembly component 3)
- DDAH1 (dimethylarginine dimethylaminohydrolase 1)
- NOTCH3 (notch receptor 3)
- PSEN1 (presenilin 1)
- SOX17 (SRY-box transcription factor 17)
- MSH6 (mutS homolog 6)
- PNKP (polynucleotide kinase 3'-phosphatase)
- PTGIS (prostaglandin I2 synthase)
- CTSS (cathepsin S)
- VIM (vimentin)
- TBX4 (T-box transcription factor 4)
- PTPRD (protein tyrosine phosphatase receptor type D)
- IL33 (interleukin 33)
- TPX2 (TPX2 microtubule nucleation factor)
- EIF5A (eukaryotic translation initiation factor 5A)
- FGF10 (fibroblast growth factor 10)
- PTGER2 (prostaglandin E receptor 2)
- AL162586.1
- BIK (BCL2 interacting killer)
- KCNA5 (potassium voltage-gated channel subfamily A member 5)
- KCNK3 (potassium two pore domain channel subfamily K member 3)
- SOD3 (superoxide dismutase 3)
- FBN1 (fibrillin 1)
- AHSP (alpha hemoglobin stabilizing protein)
- MIR221 (microRNA 221)
- TRPC4 (transient receptor potential cation channel subfamily C member 4)
- AXIN2 (axin 2)
- CDH2 (cadherin 2)
- CAV1 (caveolin 1)
- BAP1 (BRCA1 associated deubiquitinase 1)
- PHF6 (PHD finger protein 6)
- PCNA (proliferating cell nuclear antigen)
- CENPC (centromere protein C)
- KDR (kinase insert domain receptor)
- TYR (tyrosinase)
- TGFB1 (transforming growth factor beta 1)
- BRAF (B-Raf proto-oncogene, serine/threonine kinase)
- IGF1R (insulin like growth factor 1 receptor)
- SELENOP (selenoprotein P)
- RCBTB1 (RCC1 and BTB domain containing protein 1)
- TOPBP1 (DNA topoisomerase II binding protein 1)
- LINC01082 (long independently transcribed non-coding RNA 1082)
- CTNND1 (catenin delta 1)
- MIR140 (microRNA 140)
- BMPR1B (bone morphogenetic protein receptor type 1B)
- LRRC8C (leucine rich repeat containing 8 VRAC subunit C)
- GC (GC vitamin D binding protein)
- TGFBR1 (transforming growth factor beta receptor 1)
- POT1 (protection of telomeres 1)
- TMEM63B (transmembrane protein 63B)
- BAK1 (BCL2 antagonist/killer 1)
- FHIT (fragile histidine triad diadenosine triphosphatase)
- HBB (hemoglobin subunit beta)
- CDK1 (cyclin dependent kinase 1)
- VCAM1 (vascular cell adhesion molecule 1)
- CRB1 (crumbs cell polarity complex component 1)
- PARK7 (Parkinsonism associated deglycase)
- PTGIR (prostaglandin I2 receptor)
- AHR (aryl hydrocarbon receptor)
- ITGA5 (integrin subunit alpha 5)
- HTR1B (5-hydroxytryptamine receptor 1B)
- MIR17 (microRNA 17)
- KCNT1 (potassium sodium-activated channel subfamily T member 1)
- BMPR2 (bone morphogenetic protein receptor type 2)
- IL33R (interleukin 33 receptor)
- SBDS (SBDS ribosome maturation factor)
- MAP3K7 (mitogen-activated protein kinase kinase kinase 7)
- HDAC4 (histone deacetylase 4)
- NOTCH1 (notch receptor 1)
- PIK3R5 (phosphoinositide-3-kinase regulatory subunit 5)
- MRE11 (MRE11 double strand break repair nuclease)
- ADA2 (adenosine deaminase 2)
- IGF1 (insulin like growth factor 1)
- ATR (ATR checkpoint kinase)
- PIK3R1 (phosphoinositide-3-kinase regulatory subunit 1)
- TWIST1 (twist family bHLH transcription factor 1)
- DOHH (deoxyhypusine hydroxylase)
- APLN (apelin)
- CTNNA1 (catenin alpha 1)
- STN1 (STN1 subunit of CST complex)
- CP (ceruloplasmin)
- HESX1 (HESX homeobox 1)
- SMS (spermine synthase)
- IL2 (interleukin 2)
- TMEM70 (transmembrane protein 70)
- SMAD4 (SMAD family member 4)
- KCNN4 (potassium calcium-activated channel subfamily N member 4)
- KCNH2 (potassium voltage-gated channel subfamily H member 2)
- PIK3CA (phosphatidylinositol-4,5-bisphosphate 3-kinase catalytic subunit alpha)
- LBR (lamin B receptor)
- BAX (BCL2 associated X, apoptosis regulator)
- COMMD8 (COMM domain containing 8)
- CREB1 (cAMP responsive element binding protein 1)
- CTC1 (CST telomere replication complex component 1)
- ABCC8 (ATP binding cassette subfamily C member 8)
- NNMT (nicotinamide N-methyltransferase)
- NOTCH2 (notch receptor 2)
- FOXF1 (forkhead box F1)
- TNFRSF12A (TNF receptor superfamily member 12A)
- PTGDR2 (prostaglandin D2 receptor 2)
- GDF2 (growth differentiation factor 2)
- EIF2AK4 (eukaryotic translation initiation factor 2 alpha kinase 4)
- FTO (FTO alpha-ketoglutarate dependent dioxygenase)
- VEGFA (vascular endothelial growth factor A)
- MIR675 (microRNA 675)
- KMT2A (lysine methyltransferase 2A)
- IFNG (interferon gamma)
- MIR143 (microRNA 143)
- SOD2 (superoxide dismutase 2)
- PEX1 (peroxisomal biogenesis factor 1)
- IL6 (interleukin 6)
- PDCD4 (programmed cell death 4)
- IMPA1 (inositol monophosphatase 1)
- TNF (tumor necrosis factor)
- GPX3 (glutathione peroxidase 3)
- VARS2 (valyl-tRNA synthetase 2, mitochondrial)
- DHPS (deoxyhypusine synthase)
- RARB (retinoic acid receptor beta)
- RHO (rhodopsin)
- PHIP (PHIP subunit of CUL4-Ring ligase complex)
- SMAD9 (SMAD family member 9)
- RIT1 (Ras like without CAAX 1)
- C11orf65 (chromosome 11 open reading frame 65)
- C1QTNF7 (C1q and TNF related 7)

Disease: telangiectasis
Permanent dilation of preexisting blood vessels (CAPILLARIES; ARTERIOLES; VENULES) creating small focal red lesions, most commonly in the skin or mucous membranes. It is characterized by the prominence of skin blood vessels, such as vascular spiders.
Identifier: DOID:1272
Synonyms: spider vein; spider veins; Telangiectases; telangiectasia; telangiectasias
Parent terms: is a peripheral vascular disease
Child terms with annotated genes: CREST syndrome (2); hypotrichosis-lymphedema-telangiectasia syndrome (1); hereditary hemorrhagic telangiectasia (10); ataxia telangiectasia (16); retinal telangiectasia (10); Pulmonary Arterial Hypertension, Hereditary Hemorrhagic Telangiectasia-Related (95); Megalencephaly-Capillary Malformation-Polymicrogyria Syndrome (3); Cutaneous Telangiectasia and Cancer Syndrome, Familial (1); Reynolds Syndrome (1); TIMES Syndrome (1)
